Mitochondrial large ribosomal subunit
Homo sapiens, Enrichr library Jensen COMPARTMENTS

Set type: proteins located in a subcellular compartment
Resource: http://compartments.jensenlab.org/

Genes (36):
- MPV17L2 (MPV17 mitochondrial inner membrane protein like 2)
- MRPL10 (mitochondrial ribosomal protein L10)
- MRPL11 (mitochondrial ribosomal protein L11)
- MRPL12 (mitochondrial ribosomal protein L12)
- MRPL13 (mitochondrial ribosomal protein L13)
- MRPL14 (mitochondrial ribosomal protein L14)
- MRPL15 (mitochondrial ribosomal protein L15)
- MRPL16 (mitochondrial ribosomal protein L16)
- MRPL17 (mitochondrial ribosomal protein L17)
- MRPL19 (mitochondrial ribosomal protein L19)
- MRPL2 (mitochondrial ribosomal protein L2)
- MRPL21 (mitochondrial ribosomal protein L21)
- MRPL22 (mitochondrial ribosomal protein L22)
- MRPL23 (mitochondrial ribosomal protein L23)
- MRPL27 (mitochondrial ribosomal protein L27)
- MRPL28 (mitochondrial ribosomal protein L28)
- MRPL3 (mitochondrial ribosomal protein L3)
- MRPL32 (mitochondrial ribosomal protein L32)
- MRPL33 (mitochondrial ribosomal protein L33)
- MRPL36 (mitochondrial ribosomal protein L36)
- MRPL39 (mitochondrial ribosomal protein L39)
- MRPL4 (mitochondrial ribosomal protein L4)
- MRPL41 (mitochondrial ribosomal protein L41)
- MRPL42 (mitochondrial ribosomal protein L42)
- MRPL43 (mitochondrial ribosomal protein L43)
- MRPL46 (mitochondrial ribosomal protein L46)
- MRPL47 (mitochondrial ribosomal protein L47)
- MRPL49 (mitochondrial ribosomal protein L49)
- MRPL52 (mitochondrial ribosomal protein L52)
- MRPL55 (mitochondrial ribosomal protein L55)
- MRPL58 (mitochondrial ribosomal protein L58)
- MRPL9 (mitochondrial ribosomal protein L9)
- MTERF4 (mitochondrial transcription termination factor 4)
- MTRFR (mitochondrial translation release factor in rescue)
- NSUN3 (NOP2/Sun RNA methyltransferase 3)
- NSUN4 (NOP2/Sun RNA methyltransferase 4)
